complex cortical dysplasia with other brain malformations 3
Homo sapiens, Rat Genome Database disease ontology annotations

A complex cortical dysplasia with other brain malformations that has material basis in autosomal dominant inheritance of heterozygous mutation in the kinesin family member 2A (KIF2A) gene on chromosome 5q12.

Identifier: DOID:0090134
Synonyms: CDCBM3
Parent terms: is a autosomal dominant disease; is a complex cortical dysplasia with other brain malformations
Evidence codes: IAGP association of genotype and phenotype

Genes annotated directly (1):
- KIF2A (kinesin family member 2A): IAGP from ClinVar; IAGP from OMIM; IAGP from ClinVar PMID:23603762; 2 more
